# viral process

Organism: Escherichia coli K-12
Source: Gene Ontology annotations
Aspect: biological process
Evidence codes: IDA direct assay; IMP mutant phenotype

A multi-organism process in which a virus is a participant. The other participant is the host. Includes infection of a host cell, replication of the viral genome, and assembly of progeny virus particles. In some cases the viral genetic material may integrate into the host genome and only subsequently, under particular circumstances, 'complete' its life cycle.

Genes annotated directly (3):
- dnaJ (chaperone protein DnaJ): acts upstream of or within, IDA PMID:1361234; IMP PMID:2144273; IDA PMID:3889001
- yfdM (putative methyltransferase YfdM): acts upstream of or within, IMP PMID:30995473
- yfdQ (DUF2303 domain-containing protein YfdQ): acts upstream of or within, IMP PMID:30995473

Further genes annotated to more specific terms (22):
- essD (putative phage lysis protein)
- fis (DNA-binding transcriptional dual regulator Fis)
- groL (chaperonin GroEL)
- groS (cochaperonin GroES)
- intA (integrase IntA)
- intD (putative integrase)
- intF (putative phage integrase)
- intS (prophage CPS-53 integrase)
- intZ (putative phage integrase IntZ)
- lamB (maltose outer membrane channel/phage lambda receptor protein)
- nfrA (exopolysaccharide secretion system outer membrane protein NfrA)
- ompA (outer membrane protein A)
- ompC (outer membrane porin C)
- rrrD (lysozyme)
- rzoD (putative prophage lysis lipoprotein RzoD)
- rzoR (putative prophage outer membrane lipoprotein RzoR)
- rzpD (putative prophage endopeptidase RzpD)
- tolA (Tol-Pal system protein TolA)
- tonB (Ton complex subunit TonB)
- tsx (nucleoside-specific channel-forming protein Tsx)
- xisR (excisionase)
- ydfD (lysis protein)

Identifier: GO:0016032
Synonyms: virus process
Parent terms: is a biological_process
Child terms with annotated genes: viral latency (7); establishment of viral latency (5); latent virus replication (6); release from viral latency (6); viral life cycle (15); virion assembly (2); viral release from host cell (6)
